# GOBP_POSITIVE_REGULATION_OF_LIPASE_ACTIVITY

Organism: Mus musculus
Source: MSigDB 2026.2.Mm, GO biological process

positive regulation of lipase activity

Members (12):
Pnlip, Fgfr2, Plin5, Hpca, Rhoc, Camk2b, Rhoa, Fgfr3, Ccn1, Pla2g5, Gna13, Lmf1

Exact source: GO:0060193
